# PMC12486367-Supplementary_Data2.pdf-102-ZNF445_ZNF445

Organism: Homo sapiens
Source: Harmonizome dataset Rummagene Transcription Factor Associations 2026
Set type: transcription factor
Association: gene-transcription factor associations from automated text-mining of biomedical literature
Measurement: association by text-mining

Genes (60):
- ABHD18 (abhydrolase domain containing 18)
- AEBP2 (AE binding protein 2)
- AFF1 (ALF transcription elongation factor 1)
- BTN2A2 (butyrophilin subfamily 2 member A2)
- BTN3A2 (butyrophilin subfamily 3 member A2)
- CAMKK1 (calcium/calmodulin dependent protein kinase kinase 1)
- CASP8AP2 (caspase 8 associated protein 2)
- CDK10 (cyclin dependent kinase 10)
- CDK13 (cyclin dependent kinase 13)
- CERS4 (ceramide synthase 4)
- COX7A2L (cytochrome c oxidase subunit 7A2 like)
- DDX19B (DEAD-box helicase 19B)
- ECPAS (Ecm29 proteasome adaptor and scaffold)
- FITM1 (fat storage inducing transmembrane protein 1)
- FLRT3 (fibronectin leucine rich transmembrane protein 3)
- FN3KRP (fructosamine 3 kinase related protein)
- FOXJ3 (forkhead box J3)
- FPGT (fucose-1-phosphate guanylyltransferase)
- FXYD3 (FXYD domain containing ion transport regulator 3)
- GFUS (GDP-L-fucose synthase)
- HACL2 (2-hydroxyacyl-CoA lyase 2)
- ITFG2 (integrin alpha FG-GAP repeat containing 2)
- ITGBL1 (integrin subunit beta like 1)
- KCTD18 (potassium channel tetramerization domain containing 18)
- LBX2 (ladybird homeobox 2)
- LRSAM1 (leucine rich repeat and sterile alpha motif containing 1)
- LYRM1 (LYR motif containing 1)
- MCCC2 (methylcrotonyl-CoA carboxylase subunit 2)
- MPND (MPN domain containing)
- MYH14 (myosin heavy chain 14)
- NAPB (NSF attachment protein beta)
- NXNL1 (nucleoredoxin like 1)
- PMM1 (phosphomannomutase 1)
- POLG2 (DNA polymerase gamma 2, accessory subunit)
- RECQL (RecQ like helicase)
- RGMA (repulsive guidance molecule BMP co-receptor a)
- RNF26 (ring finger protein 26)
- ROBO1 (roundabout guidance receptor 1)
- RTL8B (retrotransposon Gag like 8B)
- SIPA1L3 (signal induced proliferation associated 1 like 3)
- SLC2A10 (solute carrier family 2 member 10)
- SNX19 (sorting nexin 19)
- STARD3NL (STARD3 N-terminal like)
- STT3A (STT3 oligosaccharyltransferase complex catalytic subunit A)
- TEAD1 (TEA domain transcription factor 1)
- TMEM141 (transmembrane protein 141)
- TMEM33 (transmembrane protein 33)
- TOE1 (target of EGR1, exonuclease)
- TOMM6 (translocase of outer mitochondrial membrane 6)
- TOX (thymocyte selection associated high mobility group box)
- UPK3B (uroplakin 3B)
- USP39 (ubiquitin specific peptidase 39)
- VARS1 (valyl-tRNA synthetase 1)
- VPS35L (VPS35 endosomal protein sorting factor like)
- VPS39 (VPS39 subunit of HOPS complex)
- VPS8 (VPS8 subunit of CORVET complex)
- WDR36 (WD repeat domain 36)
- ZNF211 (zinc finger protein 211)
- ZNF283 (zinc finger protein 283)
- ZNF586 (zinc finger protein 586)

Study: PMC12486367
